Organism: Homo sapiens
Source: Harmonizome dataset WikiPathways Pathways 2024
Set type: pathway
Association: protein-pathway associations from curated pathways
Measurement: association by literature curation

Genes (38):
ALS2 MAP3K5 GPX1 DAXX SLC1A2 BAX MAPK14 NEFH BID CASP3 CST3 NEFL TP53 BCL2L1 MAP2K6 BCL2 CCS CAT BAD MAP2K2 PRPH APAF1 PPP3CA NOS1 RAB5A
TNF GRIA1 DERL1 PPP3CB RAC1 CASP1 SMIM40 SOD1 TOMM40 NEFM PPP3CC CASP9 TNFRSF1A

Gene set: Amyotrophic lateral sclerosis ALS
Link: https://www.wikipathways.org/pathways/WP2447.html
